GO term: Scc2-Scc4 cohesin loading complex
Species: Gallus gallus
Database: Gene Ontology annotations
Description: A eukaryotically conserved heterodimeric protein complex (comprising adherin and the chromatid cohesion factor MAU2/Scc4/Ssl3) required for the loading of a cohesin, complex onto DNA.
Identifier: GO:0090694
Synonyms: Mis4-Ssl3 cohesin loading complex
Parent terms: is a SMC loading complex
Aspect: cellular component
Evidence codes: IBA biological aspect of ancestor; IEA electronic annotation

Genes annotated directly (3):
- MAU2 (MAU2 sister chromatid cohesion factor): part of, IBA; IEA
- NIPBL (NIPBL cohesin loading factor): part of, IBA
- NIPBLZ (NIPBL cohesin loading factor Z): part of, IBA
